# Charcot-Marie-Tooth disease type 2R

Organism: Homo sapiens
Source: GenCC gene-disease validity submissions

Genes (1):
- TRIM2 (tripartite motif containing 2): limited (autosomal recessive, Ambry Genetics); limited (autosomal recessive, Labcorp Genetics (formerly Invitae)) PMID:615490 PMID:18687884; supportive (autosomal recessive, Orphanet) PMID:23562820; strong (autosomal recessive, PanelApp Australia) PMID:18687884 PMID:23562820

Identifier: MONDO:0014208
